Transcription factor: NR2E3 (nuclear receptor subfamily 2 group E member 3)
Species: Homo sapiens
Database: ChEA3, ARCHS4 co-expression library
Content: the 300 genes whose expression follows the factor's most closely across public RNA-seq samples

Co-expressed genes (300):
TSPY15P, BTF3P11, PTGFR, MS4A18, DUX4, TMEM26, ZFYVE26, FRMPD2, DUX4L17, DUX4L26, FAM151B, SUSD5, BTF3L4, SNX29P1, ZDHHC20P4, CACNA1F, SHISA8, GSDMA, CACNA1G, ESR2, TMEM182, TCEANC, STRBP, GTF2IP7, SLC22A20P,
RHBG, CTNND1, TTC6, ADAMTS16, NAT16, ICOSLG, CYP4Z2P, PKNOX1, CCDC27, CCDC169, SLFN12L, NBPF1, TMEM17, ZBTB41, PCDHA4, TMEM105, SPIRE2, COX6B2, THOC5, ZNF890P, PLA2G2C, RPL7P41, ESCO1, ZNF772, DSG3,
PIGL, CPT2, CATIP, UBE2Q2P2, HEMK1, SCN2B, HNRNPA1P72, ERVW-1, NPIPB15, PACRGL, DAND5, CCNB3P1, MUTYH, HNRNPA1P40, ABCA10, SLC7A13, DHFR2, ZNF859P, SIM2, LANCL3, PCGF1, RGL3, ROCK1P1, PCSK5, ADAMTS7P4,
ASB3, RAET1E, NOS2P3, RALGDS, TOGARAM2, NUDCD3, NXPE4, TRIM56, CRX, PABPC1P11, TRIP12, NDUFB4P12, SDR42E1, OPA3, ASTN2, FER, RDH13, ARSG, GGH, PRADC1P1, ADAMTS17, FAM197Y3, OR11A1, SH3YL1, SRD5A1,
IRF3, MORN4, SFT2D2, CRCP, MSANTD2, RAD9A, TRAPPC2B, KCNMB1, FRK, PPARGC1B, NOA1, SCHIP1, LDHBP1, RTBDN, AP3S2, CHFR, ZNF264, MTND4P30, HMGB3P17, RABEP2, KATNAL2, WNK4, KMT5C, MTAPP2, ZNF652,
GLIPR1L2, WDFY4, PDE11A, UVRAG, MCM8, SLC4A5, NUDT9, MED18, ELMOD3, HSD17B7P2, GANC, TSLIG3C, FLI1, RASA4CP, CPT1C, SPATA6L, SETD4, FCRL5, CEP89, CFAP57, ANKLE1, OR7E94P, FCF1, DSTYK, PCDHGA5,
RANBP17, FGF13, CLVS1, PRIM2, THNSL2, CLEC4E, CNOT2, PHETA1, ZNF716, TAS2R4, ZNF674, ESYT3, REXO1L1P, SLC6A10P, AKIP1, NRL, ANTXR2, PPIL2, GPRC5C, ENPP5, SNIP1, NWD1, LINC02210, MTBP, MAGEA10,
PRR3, AIPL1, EFCC1, FAM227A, FBLIM1, MALT1, ISM1, ST20-MTHFS, PANO1, ABCA17P, LPO, SHPK, IMPG1, AOX2P, MYLK3, PTCD2, MRLN, RCVRN, HTN1, MANSC1, CRIPTO3, CDK12, FKBP14, USP49, GNAT1,
CLLU1, MRGPRX3, ZNF100, RHO, PODN, COQ4, DCAF17, SH2D3A, KRT18P47, PDCD6IPP2, KCNV2, KCNJ11, AP4S1, SPAG11A, IHO1, SAG, HELB, PRPH2, CDKL5, TSSC2, PLXDC1, MARVELD2, ABCA4, ROM1, GCSAML,
FAM110D, MIPOL1, FGF22, IFT25, PTGR2, FAR2P3, CLN3, CNOT10, ZNF665, FAM120C, ALPK1, SEC14L4, FBXO15, FAM124B, SMYD4, CNGB1, KLRD1, PLA2G4E, EYS, METTL21A, TRIM16L, GRK1, GUCA1A, PDE6G, GLP2R,
ZNF623, MFSD11, PDE6A, RBP3, NDUFA5P11, ZC3H14, POLR2J3, ECD, KCTD18, CLEC3A, TBC1D8B, CIDECP1, CLCN7, ADAM32, COX20P2, NDUFA9, FADS6, ARR3, GUCA1B, ACSF2, PADI4, CCT6B, RAB4B, TEX9, OLA1P3,
RP1L1, OPRD1, RINL, RPS4XP13, RBSN, PPM1D, RP1, SAMM50, NOX5, PCDHB1, RASA2, TMEM108, SLC33A2, LRRC36, ZNF124, TMEM68, LY6G5C, STK25, UNC79, PDC, CLN5, CCN5, NICN1, DCDC1, DNAJC7
